Organism: Gallus gallus
Source: Gene Ontology annotations
Aspect: molecular function
Evidence codes: IBA biological aspect of ancestor

Genes annotated directly (3):
- DUSP16 (dual specificity phosphatase 16): enables, IBA
- DUSP8 (dual specificity phosphatase 8): enables, IBA
- DUSP10 (dual specificity phosphatase 10): enables, IBA

GO term: MAP kinase tyrosine phosphatase activity
Catalysis of the reaction: MAP kinase tyrosine phosphate + H2O = MAP kinase tyrosine + phosphate.
Identifier: GO:0033550
Synonyms: tyrosine-specific MAP kinase phosphatase activity
Parent terms: is a protein tyrosine phosphatase activity; is a MAP kinase phosphatase activity
